Organism: Homo sapiens
Source: Harmonizome dataset DrugBank Drug Targets
Set type: drug
Association: protein-drug associations by manual literature curation
Measurement: association by literature curation

Genes (11):
ABCB1, ABCC10, CDA, CMPK1, DCK, RRM1, SLC28A1, SLC28A3, SLC29A1, SLC29A2, TYMS

Set: Gemcitabine
A 2'-deoxycytidine having geminal fluoro substituents in the 2'-position. An inhibitor of ribonucleotide reductase, gemcitabine is used in the treatment of various carcinomas, particularly non-small cell lung cancer, pancreatic cancer, bladder cancer and breast cancer. (Chemical Entities of Biological Interest Ontology, CHEBI_175901)
Link: http://www.drugbank.ca/drugs/DB00441
